# 2-alkenal reductase [NAD(P)H] activity

Organism: Xenopus laevis
Source: Gene Ontology annotations
Aspect: molecular function
Evidence codes: IEA electronic annotation

Catalysis of the reaction: n-alkanal + NAD(P)+ = alk-2-enal + NAD(P)H + H+.

Genes annotated directly (3):
- ptgr1.L (prostaglandin reductase 1, gene 1 L homeobox): enables, IEA
- ptgr1.2.L (prostaglandin reductase 1, gene 2 L homeolog): enables, IEA
- ptgr1.3.L (prostaglandin reductase 1, gene 3 L homeolog): enables, IEA

Identifier: GO:0032440
Synonyms: 2-alkenal reductase [NAD(P)+] activity
Parent terms: is a oxidoreductase activity, acting on the CH-CH group of donors, NAD or NADP as acceptor
